Organism: Homo sapiens
Source: Enrichr library TargetScan microRNA 2017
Set type: predicted targets of a microRNA
Resource: http://www.targetscan.org/

Genes (1027):
PRDM12, PI16, CLDN4, ATP5IF1, SZT2, TIMP3, IGSF9B, DIDO1, DISP3, TPSB2, KIF1C, FUS, FSTL3, FBXW4, ESPN, MELTF, SLC16A2, SLX4, HPCAL1, SLC25A22, GPR146, ATP8A2, CHST13, MIER2, ZNF747,
LENG8, ACSF3, SLC36A1, ABCA2, HSPG2, HDGFL1, HTT, LINC02908, CARM1, ATG12, SLC37A2, KIF1B, KIRREL3, GLYR1, LRRC20, ACBD5, CTXN1, NACC2, C17orf107, PLEKHM2, SCMH1, LBX1, GNB2, ITGB8, PHLDA2,
ZFP41, TAFA5, DLGAP4, ZNF155, CLDN19, ZNRF3, CDK6, SOX4, SLC66A2, ZNF106, PHETA1, TRAF3, SPEF1, TNRC18, TRAF7, ZNF687, GOLGA7, SPTB, USP40, MRPS10, UCP2, RRP1, THEM4, TLX3, ZC3H12B,
LMNB2, FBLN2, CES3, SQSTM1, CASZ1, LRRK1, BAZ2A, VPS35L, FANCC, ASCC2, SBK1, PRKRIP1, ACOX1, ISOC2, KDM6B, SNX11, ADGRL1, CREBBP, INTS1, NPRL3, CBX3, CHRM1, PHYHIP, GALNT2, SPATC1,
VAT1, SRC, OSM, CIB1, DUSP15, DENND2B, PPFIA3, INF2, RBPJL, GALNT10, ESRRB, LRP5, RHOV, ARHGEF10, OLIG1, ABCA4, CDC42EP2, NFIA, KLF12, CRTC1, MED15, KATNIP, OSBP2, UBE2J2, LRATD1,
MMP2, TMEM132E, PPARGC1B, PPARA, DLGAP1, B4GALT2, MEOX1, ABR, RSF1, IFT140, CLPTM1, PTPN1, NKX2-2, MTHFSD, SLC7A8, GAL3ST2, LLGL2, AARS2, MED29, SEPTIN6, DSG3, GNG7, MYH9, MCF2L2, SIRPA,
ARID5A, HIC2, SYF2, PPP2R5C, PHOSPHO1, ADD2, MVD, MTUS2, BAIAP2, TIGAR, NPTX1, ABCD1, NPEPL1, CLYBL, KCTD7, WDR48, DPM2, CSPG4, NAPA, LRPAP1, ZBTB46, NR1I2, BRSK1, ZC3H12D, ANAPC2,
KIF3A, TCF7, CTNS, SH3TC2, LAMP1, RAX2, DPP9, KCNAB2, SEPTIN8, SMIM7, NGFR, SBF1, C10orf105, SLC44A2, HOXB8, VSIG8, MROH6, FGF19, TP53TG3B, TPPP, EHD1, ADISSP, ZNF385A, GIGYF1, AKIRIN1,
NKD1, NHLH1, PTGFRN, ENDOV, ZNF696, PANX2, CLUH, CITED1, CLSTN1, FBXO45, CASKIN2, RFX1, FMN1, MINK1, CDH15, BMP7, GAB4, CACNA1H, CLEC2L, RASL10B, GPR153, NFAM1, FMNL1, EBLN2, NFIX,
CCR1, PLD6, IRF1, FNBP1, ATG4D, PACS1, ZNF704, SLC23A1, EIPR1, CPA4, CEND1, HIPK2, ASPNAT, RAB43, FAM117A, UBFD1, IL6R, ZFYVE16, CCDC97, NKX2-8, CDH6, CYTH1, CCDC106, NCLN, KAZN,
CYP20A1, FAM168B, ZNF749, SLC25A38, KHSRP, ZC3H4, PLIN4, NFATC4, SIPA1L3, PXDN, SIRT5, TAB1, CDIPT, PYCR3, TENM1, GOSR1, CLDN5, ERN1, FRAT2, FOXP1, ITGA3, BICDL1, TLK2, RTL6, PPARGC1A,
YIPF2, PLAC8, CCDC191, STK40, CTC1, LIF, OPA3, ZFAND3, RBM33, GINS4, RNF126, ARPC4, AGER, SEC14L5, GATA4, AGPAT3, PHF21A, EMILIN1, PLVAP, RAB11FIP3, SFRP1, PNMA5, ZNF546, PFDN1, SH2D5,
B3GALT6, BCOR, EPHB2, ISLR2, SESN2, ZNF275, CDC25B, CCND2, SSU72, CDH24, PTCD1, CLXN, TSPAN33, SELENOM, CHRNA4, CCDC85C, JAKMIP3, SLC38A12, AKT1S1, ATXN7L2, KLC2, RHOB, BAIAP2L1, TMEM240, ELAC2,
ADM2, OGFOD3, LIPE, SUMO3, OPRD1, ZFYVE28, AMBRA1, CCDC124, SHF, RGS6, PPM1F, CCDC120, ABCC10, MGP, GPSM1, HOXA1, CIMAP1A, DUSP8, PLIN1, HOXC5, AMOTL2, RRBP1, INPPL1, HIP1R, IMPDH1,
HMX1, IFITM5, STARD3, MOB2, FNIP1, FAM76A, POU3F1, TRIM62, RBM19, ANXA6, UAP1L1, NFIC, CTRC, EHBP1L1, PODNL1, CLCN4, PRRT2, LSMEM2, DLGAP3, PTGIS, TRPM4, RAX, RPS6KL1, DBX2, POLR3H,
GLRX, STON1, C6orf89, FLT1, INSR, CPNE5, NF1, RABGAP1, UNC93B1, LPAR2, SCRT1, TRIM67, LRRC4B, EVPL, BRD4, SLC25A34, VTN, ALX4, SCARF2, CANT1, GARIN1B, CHFR, FZD7, LMLN, PIP5KL1,
MEFV, SPOCK2, NXPH3, RBFOX3, WFDC6, PDE4C, MAN2B2, DNAAF8, MCRIP1, TTLL10, MYOZ3, MYH10, SLC5A1, DNAJB13, CCDC71L, RAI1, NRBP1, MARK2, DEF8, GGA3, GPCPD1, IRAK1, PAX2, AKAP17A, MLLT1,
GPC6, ATP6V0E2, SGTA, GPR83, STX1B, UBL4B, ECHDC3, LMNA, ST3GAL2, WNT7B, RAB5C, A4GALT, FAM53B, PDLIM4, CNTFR, TMEM120B, RASSF7, PNMA8B, STRA6, ABLIM1, SLC22A11, TTC7A, BDH1, CBFA2T2, CADM3,
EPS15L1, PITX1, WBP2, SRSF2, ADGRA1, NPLOC4, B3GNT6, PPP1R13L, EPHA10, MLF2, NF2, SLC25A1, LAMTOR3, TTF2, KIT, DPP6, ASF1B, TLX2, SRRM4, LINC01465, HOXA3, CLCN7, SGSM2, CAMSAP3, SRPX2,
ADGRB1, UPF1, STAU2, CERS1, RBFA, C12orf76, ANKRD23, RRP1B, KMT5A, DISC1, SOX11, SF1, FBXL8, MTRNR2L5, EGR4, TMEM127, ANK1, ARHGEF37, RAP1GAP, SLC35E2A, LTAP1, CHURC1, RD3, SCARB1, CCM2L,
MYLIP, ENTPD6, SFTPC, SIK1, FAM78A, POLE, CHRNB2, CRHR1, CAMK2N2, RUBCN, SHISA7, DGKQ, KCNJ15, CBX5, CENPB, CLN6, COL4A1, SBNO2, XPO5, CYREN, CACNB3, NKX2-1, DEDD2, HS6ST1, FAM43B,
AACS, P4HTM, SEMA3G, AP5Z1, MFN2, PRRX2, CASP2, PRR15L, CPTP, PPP1R16B, ATP6V0C, ADAT3, LIMK1, FAM153CP, MLXIP, SNPH, ADORA1, PIP5K1C, ZACN, CRISPLD2, LTO1, ZXDC, LRP3, HOXC11, KCNMA1,
SERINC2, MNT, MLST8, CACNA1C, MED26, PPP2R3B, CEBPB, COXFA4L2, NTSR1, FKBP5, IRF5, RET, FBXO41, CACNG4, NATD1, TTYH2, IBA57, VTI1A, IRX4, MMP17, SMG1, COX19, DHRS4, KLF17, EVPLL,
ZNF143, COTL1, CIITA, IFNLR1, NUCB1, MMD2, GREM2, TESK1, NAA40, RTN4RL1, PAX8, UBN1, EEPD1, ANKS3, CPN2, ELL, PDZD4, APBA2, LINC02897, ASB1, FTO, QSOX1, HOXD4, ANO10, DNAJB2,
AKT3, NKX2-5, C1QL1, ZBTB7C, ATMIN, LY9, TSPAN17, HOMER3, KLF15, HMG20B, CHST3, SCARB2, HNF1A, RAB40C, USH1C, NT5C, TFCP2L1, DEAF1, E2F3, RHBDL3, GBF1, RAB36, APCDD1L, SHCBP1, UQCC3,
MB, PGPEP1, TSPAN11, RAB3A, RGS19, NTN1, STX11, SLC7A1, AGTRAP, NCK2, EXOC8, KNDC1, NUDT16L1, AGFG2, ALDH3B1, MYRF, DENND11, SLC6A1, POLA2, DOK6, RNMT, TOM1, MEX3A, LTC4S, THAP3,
FBXO10, AMOTL1, TSSK1B, TBX1, MDGA1, NFX1, ALS2CL, GYS1, FBXL19, ERBB4, PRKCB, PCGF3, PPM1H, EFNA2, PTBP1, HDAC4, SHC3, CISD3, CNN2, EVI5L, SLC39A3, CC2D1A, MICALL1, TSPEAR, RXFP3,
HOXD3, SLC25A45, RNPS1, SHC2, GATA2, PRR29, FIBCD1, CUX1, TECPR1, BCR, PFN3, NHERF2, CSK, GNA11, VSIR, IL17REL, OS9, CELF3, SLC2A1, EMCN, ACVRL1, PRR18, ICE2, C1orf159, OLIG3,
NUBP2, HEPN1, RIMBP2, ITPKC, TBC1D24, IVD, STUM, GRIN3B, DBH, SPIB, IKZF1, NR2F1, RTL10, ZFTA, ZYG11B, MBP, KIAA0319, RAP1GAP2, GJD3, AXL, CYTH3, IL17RA, ANKRD24, PIAS4, MRC2,
B4GALT5, SCRT2, SAE1, RAVER1, CASKIN1, CDIP1, SLC12A5, HK1, IL3RA, MGAT4B, CTSD, PTGS1, RBM38, APOBEC3F, KIF1A, RPS6KA1, CFLAR, SRM, KRT71, SGSM1, FUT1, BICRA, RABAC1, LMTK3, HLX,
FAAP20, KIF21B, TIMM13, CPLX1, SLC6A7, APMAP, DDX19A, EMC8, FCN1, SLC29A4, EGR3, LZTS2, H6PD, SPRING1, ORAI2, CAMSAP1, ERC2, RNF166, GTF2H5, DENND1A, KIAA0513, ADGRG5, FRAT1, DDA1, CCNK,
GSG1, SPI1, SUSD6, PSMB2, VPS28, POFUT2, KMT2D, GAS7, KLF16, FAM228A, ATP5MF-PTCD1, GRM4, AQP2, COL9A2, MAP2K7, KCNE5, FGF1, EEF1A2, KIF13B, PKP1, KCTD10, RPTOR, SDF4, ACTN4, KIAA1958,
FURIN, FHIP1A, VWA1, PRR5, ADAMTSL2, DAGLA, PPP5C, CLMB, NISCH, KCTD17, OPRM1, MGRN1, CHD5, PTGR2, AP1M1, YEATS2, TFAP2B, DHRS12, EIF2AK1, NPAS4, HM13, KIF16B, SSBP4, ARVCF, WIPF3,
ACAP1, MYO1C, BIRC5, CACFD1, RPS6KB1, CBX2, CRAT, STPG1, LRRC15, FAIM2, G6PC1, IL27, CATSPER1, SHOX, KIF26A, PCYT2, ATP2A3, FADS6, ETV6, OLFM1, FOCAD, STARD10, WDR37, DPH1, ARHGAP27,
PODXL2, SP8, PRSS22, MSI1, TNS4, ANKRD13B, VMO1, SLC24A4, KLHL30, PLCG1, COG5, SHANK1, CYRIB, CKLF, IGF2BP1, UNKL, SHANK3, IFFO2, HOXC9, BCL7A, MAPK3, GCHFR, SIRT2, MAGIX, C11orf21,
GUCD1, SARS2, PIK3R5, NEUROD2, MED18, PLCB3, LHX1, PTK6, AGPAT4, NAV2, DNM2, ZNF503, PLEKHG4B, ARHGAP39, AGAP3, DMPK, H1-10, ZSCAN22, ALPK3, TMEM184A, PLEKHG5, ATXN7L3B, SYT12, GPBAR1, PNMA3,
RUFY3, KLF2, RAD23A, LHX5, RUNX1, TPSAB1, HDGF, TRMT61A, FBXO44, FBXW2, C2orf72, PSD, RPP25L, DOCK6, ZNF212, ITPKA, IQSEC3, CHMP6, GINS1, CBX7, CRHR2, GRHL1, TYW1B, FOXL2, PRDM16,
RAPGEF3, PC, KCTD5, FOSL2, SMARCD3, RIOX2, TMEM130, TMUB1, EBI3, LMO1, NKAIN1, DGCR8, LSM14A, TOR4A, NAA60, RAB8A, SLC34A1, CRY2, MTA1, CFAP410, PTPRN, C1QTNF4, IQSEC1, RGL1, MRGBP,
LONRF2, NDST1, ISY1-RAB43, PLEKHM3, RPP38-DT, NFE2L1, SNTA1, FOXP4, MYO3A, KCNK4, MSRB3, GTPBP1, GATAD2B, SURF6, PBX1, VPS37B, GOSR2, ELMO1, LHFPL3, NRARP, RAB11FIP4, TNFRSF10D, UMOD, TTYH3, TBC1D22A,
FAM3A, TNNT2, KIAA0930, ZNF512B, CEMP1, ADRA1B, MCRS1, LYPLA2, DMRTA2, SMPD3, SSTR1, ATG14, OSCAR, C1QL2, IER5L, CENPP, KLF6, NBL1, COL6A2, ODAD3, DRG2, PRDM13, HMBS, ZNF609, CDC42EP3,
ENG, ARHGDIA, RELT, CYBC1, ARNT2, PRR7, MTMR10, CCL25, SH3GL1, PGBD5, SLC6A9, MMP24, RASD1, FHIP2B, CTDSP2, ARHGEF1, NKX3-1, LTBP4, PHC2, DDN, CAPZB, ANKRD52, GGA1, YIF1B, RAB11B,
ZMIZ1, ZDHHC8

Gene list: hsa-miR-4745-3p
